Transcription factor: NKX3-2 (NK3 homeobox 2)
Species: Homo sapiens
Database: ChEA3 tissue library, cervix
Content: genes co-expressed with the factor in samples of this tissue

Co-expressed genes (300):
LHX9, HMX2, CHST8, TBX15, SPINK6, SLCO1B1, HTR2C, PITX2, HSPA8P4, FAM13C, ARMCX2, FAM133A, EN1, PROC, TRIM16L, AKR1C2, PLA2G4A, COL4A4, RP11-599B13.6, RP1-85D24.3, SNX12, NQO1, RP11-1267H10.2, AKR1C3, TSPAN3,
SCARA3, CH17-8C20.4, CDKN2C, SSTR1, HMX3, COL4A3, C5orf46, PDX1, MFAP2, CCDC34, NXPH2, DPY19L2P4, LDOC1, TNFRSF11B, IGSF10, CACNA2D1, TSSK5P, DLX5, EDIL3, RP11-434D2.10, CRIP3, CRLF1, RP11-686D22.10, HS6ST3, AC087350.1,
NELL2, TUB, C6, CNR1, ALDH3A1, GGT4P, PABPC4L, COX4I1P2, PCDHAC2, RP11-411B10.4, GPR139, ACAT2, RP1-290F12.3, ZNF503, TKT, TNFRSF19, RP11-341D18.5, PRR9, CTC-295J13.3, ROBO2, EPHX1, GRM8, FRAS1, ZAR1, NKAIN3,
COL5A1, RP11-27I1.6, POU3F2, CERK, SLC35D3, ACKR3, MEIS3P1, ATXN10, DPY19L1, SPINK13, ADRA2A, RP11-144O23.8, PPIC, CCDC185, ACLY, H2AZ2, GABRB1, CTBP2P6, PMVK, ICMT, ADAMTS3, KLHL13, TMEM97, AC124312.1, STAC,
MEGF9, TRIM16, KLHL1, FDPS, RP11-666O2.4, RP11-347H15.3, NAT14, TMEM74, CTD-2138O14.1, GABRG2, GOLPH3, IGFL1P1, CPXCR1, KCNK1, PGRMC2, NMU, NT5DC2, STAC2, SCX, SHISA3, CDH2, RP11-125O5.2, LSS, SLAIN1, RP11-736N17.9,
LRP11, PDE3A, B4GALT1, BX842568.4, ERG28, ANXA10, TUSC1, ASPH, ARPC4, PGD, PXMP2, KCNH1, PTX4, HNRNPUL2-BSCL2, TPGS2, MZT2B, CHCHD3, COL3A1, RP11-242D8.2, CTD-2514C3.1, RP11-434H6.2, RHOA, ATG9A, TAS2R10, PGRMC1,
GPC1, DTYMK, PPIA, ALDH3A2, NMB, PLAGL1, HNRNPAB, RP11-730B22.1, SCD, PANX2, FN3KRP, SLC9A6, RERGL, AKR1C4, RP11-545J16.1, BMPER, NPAS4, FAM43A, RPA1, RNF182, ADGRL2, TADA3, PIK3R3, LIPI, RP11-629O1.4,
YAP1P1, BTBD3, CDX2, NDUFS6, RP11-527L4.9, AC024162.2, GLIS1, FOXO4, RP11-501C14.7, LMO1, CCND3, ADAMTS8, LINGO2, PTMS, EPHA6, RP11-187C18.3, TSPY5P, GGT7, EIF3C, CDIPT, SLC1A1, NACC2, FLNA, EPHA3, FBXO32,
BX842568.2, TMEFF2, EMP3, GULP1, PRDM13, MXD4, DAB1, SLC9A2, ANO3, F8A3, ENDOG, ESPNL, RP11-927P21.7, FADS2, RP1-85D24.1, FAM50B, SQSTM1, SLC10A4, SLC38A5, KHDRBS3, NOX1, CCN3, FGFBP3, TMEM59L, MAP7D2,
RP11-874G11.1, MSN, NELFB, AC009963.3, THRA, AC013264.1, OXCT1, ABL1, DHCR7, RP3-426I6.2, OXSR1, EMC7, ME1, YBX1, AMACR, ZSWIM2, NDUFA3P1, PRMT6, RTL6, CYP51A1, HTRA1, IRAK1, FECH, SLC44A5, DND1,
ATP9A, B4GALNT1, UBFD1, PLCXD3, RRAGA, AC006987.6, SLCO1B3, ERVV-2, GSR, INSM1, RAET1G, AKR1C7P, ACTN4, BST2, CTD-2015B23.2, ATIC, BSCL2, HS6ST2, CT47A11, ONECUT2, G6PD, ADAM12, RP1-300I2.2, IKBKGP1, DUT,
SMOC1, JPH1, RP11-439M15.1, RP11-443P15.2, GGT2P, NDUFAF4P2, CHN1, SPDYE17, GAPDHP71, CGREF1, EIF4H, ECE1, NPR3, AGPS, FBXL3, SLC2A13, ENOX1, PRXL2B, ATP5IF1, PCDH8P1, GRIK2, BMF, ENSA, B3GNT9, FOXQ1
